microRNA set: equilibrioception (GO:0050957)
Species: Mus musculus
Database: miEAA, GO Annotations indirect mature

microRNAs (27):
mmu-miR-212-5p mmu-miR-223-3p mmu-miR-297b-3p mmu-miR-297c-3p mmu-miR-329-3p mmu-miR-3572-3p mmu-miR-362-3p mmu-miR-466a-3p mmu-miR-466d-3p mmu-miR-466e-3p mmu-miR-466f-3p mmu-miR-466i-3p mmu-miR-466n-3p mmu-miR-466q mmu-miR-467b-3p mmu-miR-467c-3p mmu-miR-467d-3p mmu-miR-467e-3p mmu-miR-467f mmu-miR-467g mmu-miR-471-3p mmu-miR-488-3p mmu-miR-568 mmu-miR-669c-3p mmu-miR-669m-3p
mmu-miR-7013-3p mmu-miR-7217-5p
